Compound: CHLORTETRACYCLINE
Species: Homo sapiens
Database: Probes & Drugs

Targets (16):
- ARF1 (ARF GTPase 1): inhibitor
- EPHB1 (EPH receptor B1): inhibitor
- GAA (alpha glucosidase): biochemical pActivity 4.8
- KATA: inhibitor
- KMT2A (lysine methyltransferase 2A): biochemical pActivity 4.6
- MEN1 (menin 1): biochemical pActivity 4.6
- PADI4 (peptidyl arginine deiminase 4): inhibitor; biochemical pActivity 4.0
- PDE4A (phosphodiesterase 4A): biochemical pActivity 4.0
- PNLIP (pancreatic lipase): inhibitor
- RPSC: inhibitor
- RPSG: inhibitor
- RPSH: inhibitor
- RPSN: inhibitor
- RPSS: inhibitor
- SKA: biochemical pActivity 7.19
- TGR: biochemical pActivity 4.0
